# Hypertension, Portal

Organism: Homo sapiens
Source: Harmonizome dataset HuGE Navigator Gene-Phenotype Associations
Set type: phenotype
Association: gene-phenotype associations by automated GWAS curation
Measurement: genetic association by text-mining

Genes (18):
ACE, AGT, NOS3, TNF, NOD2, NT5C2, TLR2, NOS2, CCR5, TGFB1, ADRB2, GSTP1, AGTR1, SLC6A4, MBL2, SERTAD1, EDN1, SERPINA1
